Organism: Homo sapiens
Source: miEAA, NPInter mature

microRNAs (2):
- hsa-miR-92a-1-5p
- hsa-miR-15b-5p

microRNA set: VDAC2
